Organism: Macaca mulatta
Source: Gene Ontology annotations
Aspect: biological process
Evidence codes: IEA electronic annotation

Genes annotated directly (2):
- STAT3 (signal transducer and activator of transcription 3): involved in, IEA
- LIN28B (lin-28 homolog B): involved in, IEA

GO term: negative regulation of primary miRNA processing
Any process that stops, prevents or reduces the frequency, rate or extent of primary microRNA processing.
Identifier: GO:2000635
Synonyms: negative regulation of pri-miRNA processing; negative regulation of primary microRNA processing
Parent terms: is a negative regulation of miRNA processing; is a regulation of primary miRNA processing
Regulates: negatively regulates primary miRNA processing
